Set: SNU-449
Species: Homo sapiens
Database: Harmonizome dataset Klijn et al., Nat. Biotechnol., 2015 Cell Line Gene Expression Profiles
Set type: cell line
Association: gene-cell line associations by differential expression of gene across cell lines
Measurement: gene expression by RNA-seq

High expression (718):
FZD2, MAPK7, KLHL36, NUAK2, GTPBP4, JMJD6, KLC3, ERCC2, B9D1, TMEM40, SYT15, BOP1, MYH15, EPN2, FRMD4A, EFTUD2, SPNS2, POLR1G, FLJ45513, DOCK4, MGARP, TLCD4-RWDD3, SYNE1, PARD3, FN3KRP,
CCAR2, TMEM237, NEDD4, CLTRN, CHIC1, NLE1, UBTD1, PFKFB3, CHST7, ZC3H7B, SH2D5, STAM, THAP4, HAS3, ARHGEF28, TLCD4, SORBS3, MATCAP2, GNL3L, DBF4B, TFE3, COTL1, BCAR1, BEND3P3, UTP18,
FGFR1, FAM171A1, TRAF2, DYNC1H1, NF2, PFKP, HIPK2, TSPAN14, FGFBP3, LARP4B, BAG3, NMT2, ZBTB18, WDR20, ACO1, DBNDD1, WNT5B, LOC100268168, TRMT61A, ALYREF, HACD1, ERCC1, OXTR, BATF3, STAB2,
SPAG9, SNRNP70, BOK, STRA13, MIR1182, KIF18B, LOC100129046, ARL16, MRPL12, LASP1, DEF8, LOC100507002, MRPL15, PHF19, TNFRSF10A, TMUB2, FMNL2, ACOT9, IDH1-AS1, FJX1, SLC38A12, SNORA17B, NUP35, CCDC86, SEC14L1,
NUP85, CCDC148, ERCC6, TEDC1, SEC61A2, TIMM8A, KIRREL1, LRRC59, CTNNAL1, RRP12, ACTN1, MORC4, ALS2, FN3K, PITRM1, MIR937, MSANTD3, ANKRD40, BCAR3, IVNS1ABP, PON2, MAP3K20-AS1, MSL3B, RABIF, ADAT3,
POGLUT2, SMG9, ZNF658, CHMP7, CCDC137, RUNDC1, PITRM1-AS1, UBASH3B, NTMT1, LOC100505549, TRIP6, PTRH2, SNORD23, SQOR, LOC100507487, RANGAP1, TIMM17A, GTF2E2, SAP30BP, POU5F1, MIR877, PGBD3, PCDHB13, PPP2R1A, SLC26A11,
EHD4, TIMM23, PUF60, MIR1915HG, PRXL2C, USB1, FAM89A, DCAF4, NEDD4L, RBPMS, AHNAK2, FKBP1B, TEX56P, IDH3G, TK1, NEXN-AS1, IMP4, POP7, RGMB-AS1, KIF3C, PLEKHB2, PAK1IP1, DUSP3, KPNB1, ANKRD39,
RASAL2-AS1, CKS2, GNA11, GRWD1, ZNF488, CCHCR1, MRPL45P2, GTF2H4, ECI2, NR1H2, ADORA2A, MTCL1, ARHGAP10, GINS4, HEXIM1, IRS1, MAP3K20, MAP3K14, POLR3D, TLE4, TBC1D12, PGM5P2, ARHGDIA, TGFB2, CNN1,
EDC4, PADI2, PVR, PPP1R18, HBEGF, COMMD5, ATP8B1, TGFB1I1, MCM8, C16orf46, EBNA1BP2, MCM10, MSL3, ABI3BP, IPO4, MACF1, HABP4, TACO1, CTU2, DOHH, SNORA56, TNFRSF10B, ADAP2, GEMIN7, RSU1,
RASAL2, TMEM86B, SUV39H1, MRPS2, OGFRL1, ARF6, RPL12, NOC3L, ZNF462, PRPS2, KRT10-AS1, SNORD35A, RRS1, BCL2L12, BYSL, PDGFB, ENTPD7, BIRC5, RUVBL2, DUSP7, TSEN34, SMIM13, PLCXD2, RRAGB, CSTF2,
PRR5L, PLIN3, MPP3, SNORD20, TMEM11, SPATA33, IDI2, PKD1L2, DDX18, LOC90834, VCF1, LSM10, HSPA4L, SAMD4A, MOK, SAE1, MIR1909, C19orf47, NT5DC3, LENG1, STAMBPL1, ARMC6, SCARA3, EEF1E1, CLTC,
SRGAP1, MRPS12, PHB1, LOC100506325, RGS5, KLB, CUTA, ATG9A, SMOX, SNORD12, SNF8, SEPHS1, NOLC1, SPEF1, RPL13P5, PLA2G4C, SLC10A3, MRPL38, HSP90AA4P, RRP36, MAIP1, STK40, WNT2B, LOC100128105, SNORD12B,
DPYSL2, WDR62, CDC42BPB, AGO2, ZNF32, TEX28, BTN2A1, MID1, LEPROT, SNAPC1, NME1, PPP2CB, PQBP1, NGDN, ZNF496, DDA1, PFDN1, COX11, SLC52A2, PCGF2, DAXX, TIMM23B, DSTNP2, URB2, LEPR,
AP2B1, KCNJ14, ERO1B, GPS1, CUL2, CEP170, EIF6, DGCR11, SLC27A5, DOP1B, ABCF1, RGMB, SCRIB, PKP4, GOSR2, GPR161, ITGA10, COPS9, TMEM14B, LOC145783, PDLIM2, ZNF726, LIF, STAT3, SCAF1,
SNAP47, EPG5, SNORA14B, ZNF839, FAM24B-CUZD1, ZNF584, DTYMK, MICAL3, KIF14, CEP89, PPM1H, STK32C, MIR1291, VASP, ZMYND11, REXO1, KRABD4, NPC1, ADISSP, DDX56, TPK1, GJC1, PPRC1, SMG5, SLC39A14,
SNORD88C, POLR2L, AXL, KCTD1, AATF, SHB, LOC440028, PLIN2, SNHG20, SRP68, ARAF, NOB1, SNORA2C, MRM1, CAVIN1, GPR39, TBC1D25, POTEJ, ADRM1, ERI1, TIMM9, SLCO4A1, PTGER4, ANLN, DOLK,
DMAC2, GNG5, PPP3CA-DT, FTSJ3, ZDHHC18, UTP4, RASSF2, TUBG1, UTP25, EHD2, BTN2A3P, PDCD5, SPIN2B, THAP1, PBK, IRAK1, SPATA1, SMPD4, TRNP1, CRY1, MSANTD3-TMEFF1, PPP1R15A, PPME1, CNTNAP1, OPTN,
PCBD1, MRPS7, ISCA2, TMEM245, DHX9, B9D2, NELFB, MAP3K14-AS1, LOC285819, HSF1, EMC8, SRF, NOP10, ARL8A, TOMM6, UQCC3, AKR1B1, SVIL, PINX1, NEK2, HCCS, MYADM, RANGRF, PPP1R16A, PPP1R35,
TSPAN5, SYS1-DBNDD2, SEPTIN9, ERICH1, RBM41, PKN3, PRKAG2, MAP2K3, PTAR1, ALPK3, FBH1, LOC100506990, TAGLN, RPTOR, KPNA2, STK11IP, ARL4C, RAB3B, BMS1, TM2D2, DNAJC9, TOMM40, TP53BP2, EGLN2, SCARNA27,
SCD5, SLX9, AHSA1, ZNF530, PSMB5, AKR1C3, MTLN, LPP, CPNE7, CLMN, POTEI, DBNDD2, RCAN3, NME1-NME2, DHX34, ZNF132, YME1L1, RNF32-DT, LGALS8-AS1, GPRC5B, ADORA2A-AS1, MIR4258, JPT1, AP2A1, AGAP1,
SNORD33, SNORD75, ORC2, CKLF-CMTM1, RPP38, CENPBD2P, MAPKAPK2, CFAP57, BBS5, NCEH1, MIR3658, WDR1, CEP250, SNORD12C, CARD10, BIRC2, RIF1, CKLF, ERCC3, TAF6, LHB, NEXN, TMEM14C, ARFRP1, SGSH,
MRPL27, THBS2, RRP15, NPLOC4, SNRPC, SPATS2L, IRAK2, METTL8, C12orf75, SNORD98, SIX1, SNORD119, LYPD1, COX7A1, SCARNA16, NFKBIB, PLEC, EPB41L2, SCG2, NEIL2, ITGB1, DDX27, ARHGAP26, U2AF2, NSMAF,
FGF2, MACROD2, SLCO4A1-AS1, ITPRID2, DDX3X, ARHGAP12, RPL7L1, CDCA2, PKIG, HGS, KIFC3, MRPL41, BAG2, TTLL4, SF3B4, ZNF732, NOL7, ZNF655, MIR3153, CHMP6, BCS1L, MMS19, RAB5C, GPR176, DMTN,
DNAJC6, MYL9, POLR2D, MICB, SNORD62B, ATP5MC1, THSD1, MFHAS1, GCNT2, VCL, DENND3, MGLL, MIR548AA1, TCEA1, EMC6, MRPL52, MRPL55, DHTKD1, ZFYVE21, ZC3H3, MIR548D1, CHRNB1, ZNF142, TRIM11, ERVK3-1,
HSP90AA1, NAV3, AURKA, HSPE1, ABCC4, RIGI, CEP55, TNS3, CRYZ, FLNA, SMARCAL1, LRWD1, GLRX2, SCARNA22, CENPI, PTGDR2, DPP9, ANKRD11, ELOVL5, SBDSP1, BANP, MBLAC1, MIR4315-2, DAPK3, IDNK,
HSPE1-MOB4, SPON2, WDR45B, NEMF, ZNF580, ARF1, ARHGAP21, PAF1, SMURF2, L3HYPDH, SNORD99, KCTD20, SMTN, DAGLB, COPS7B, COL5A2, TEX30, RBM17, EXOSC2, PTPN14, INPP5E, RNF25, MYH9, COASY, CDC42BPA,
MORC2, TM4SF1, AGAP6, PEG10, STK25, MTHFD2L, KLF6, PYGB, VCAN, SLC25A35, FAM50A, CISD3, PFAS, CPEB2, STC2, COA6, HTR2B, SNORD125, NRM, AKAP12, DISP2, RWDD3, NUDT6, SNORA17A, FAM168B,
ENTPD6, HERC4, APLN, SNORD34, MIR1254-1, ANKRD26, NAA10, FMC1, RHPN2, PMS1, RBM34, RPL23AP53, SLC6A16, EIF2B2, MVB12B, FKTN, SNORD45A, TSR2, CCN2, ATG16L1, IRF3, UCK2, ACOT2, INO80E, SLC4A7,
SPRTN, ASPSCR1, CFAP184, CSGALNACT2, PSEN2, MBTPS2, CACYBP, ACTR1A, MAK16, CAMSAP2, ORC4, PRR11, TNFRSF10D, CD160, MIR3653, FBXO16, MN1, NIP7

Low expression (744):
STRN, GPAM, CLYBL, FAR1, FNDC8, PPP4R3B, CPT2, COG6, SLC24A1, PCBP1-AS1, SLC45A4, SRBD1, NPHP4, UFL1, SLC25A36, AXIN1, GALNT7, HK2, MLLT3, SPOCK2, CCZ1, FAM151A, CYB5D2, LOC654342, ZBTB33,
ENOX2, GRIP1, COG3, SH3BP2, NBEA, TRAPPC11, FIBP, LOC100287896, FOCAD, TMEM59, CXXC5, CHMP4A, LAMB2P1, TMEM117, NLRC4, KHDC1, EPM2A, EML6, LRFN4, FAM86JP, RGS11, LOC100129534, ACYP2, ATRAID, BTBD8,
CTSO, BCKDHA, HPD, CEP44, FBXO8, SLU7, C6orf62, MYO7A, CCDC146, DHRS12, SSBP3, SNX29, LOC100129033, MREG, NETO2, MPHOSPH8, GDPD5, A1BG-AS1, SPG11, SLC27A3, ZMYM2, RNF135, ZFP62, MMP19, ACAD10,
TMA16, LOC100507217, N4BP2L2, AKAP11, GPR179, ULBP3, STAMBP, PLEKHB1, TKFC, SLC23A1, RNASEH2B, NOMO2, LMBRD1, IRAK4, LHPP, HTATSF1, NR3C2, UBL3, PARVB, CDK18, FAM120B, ZC3H6, LNX2, LGALS9, N4BP1,
PDCD4, SKOR1, PDE8B, INTS5, TMEM86A, EIF4EBP2, STAC3, LDLRAD1, MBNL3, KCTD12, BTBD1, DIS3, CNBD2, SMAD9, KCNAB2, BRAP, ANKRA2, MED4, UFM1, USF3, PEX11G, MIR4680, FBXL17, OSBP, SEMA3F,
ALG1L1P, F12, ITM2B, INSIG2, H6PD, TPT1, PARP8, MATN1-AS1, NORAD, CFAP96, COPG1, OS9, DOK1, ZNF497, C21orf91, PIK3R1, PAK1, ATP6V0A2, WDR31, FAM217B, FBXO41, HADH, IL23A, PLCL2, PAPOLG,
INTS14, MLF1, MALINC1, UNC119B, P2RX6, FRMD3, ENTPD5, ARMH1, NCKAP1L, SRPRA, MIR630, BACH2, MEF2A, PTPN18, SYNE3, TCP11L2, DERL3, AVIL, LOC100506207, PAN3, CTDSP2, HLCS, GSTP1, LOC100507501, CDKN2AIP,
ZRANB2, HMGCL, KCNQ1, TMEM134, FAM149B1, CKAP2, PLEKHG1, MSL2, SESN1, GNL1, LOC100507577, DLEU2, ZER1, LOC100506730, SATB1, UBXN4, MTAP, CAT, ALG1L2, RAB36, KDM4A, LOC100131373, TMEM198B, SULT1A1, ACTR3B,
YIPF2, LRRC1, LIPT2, FABP3, DISP1, PIBF1, RPRD1B, LRRC74BNL, C2orf68, PI4K2B, ACTR1B, DCTN4, YPEL3, GPBP1L1, WBP1, CENPH, ARMCX3, FAM13A-AS1, FBXL14, FBXL3, FAM234A, SNIP1, CAPN7, CTNNBIP1, BORA,
FRG1, LOC100129781, CLCN3, ACOT11, ETV7, TMED3, WDR70, C1QTNF3-AMACR, MECR, SERPINI1, SUMF2, STING1, SRD5A3, IGIP, MEN1, NIPAL2, ATOSA, BRME1, NPRL3, RAPGEF2, ATG13, PRDM2, INTS6, CACNA1I, SAP18,
C11orf65, RSPH9, TMEM192, KLF13, MRPS31, TMEM128, MTIF3, GTF3A, SEC62, SIGLEC10, NHLRC3, ZNF14, PDIK1L, CACNA1C, CARF, NT5C1B, AGAP11, HPF1, RBL2, DCTD, ABAT, LOC389247, CNOT8, UTP14C, ZDHHC20,
DAP, TMEM229B, TM2D3, PGLS, P3H4, ZCWPW2, PHF20, RNF168, ARL15, ZC3H13, RMI2, TMX4, ZNF148, WDR5B, ITFG1, BAG1, R3HDM2, TIA1, APOBEC3B, NDUFV1, AMACR, CBLB, EEFSEC, TXNIP, TMEM116,
ATP11B, LINC00938, MPP7, CLEC2D, HSD17B4, C21orf91-OT1, NEK1, ATXN7L3B, MED12L, VPS54, FANCL, PCNP, HMGB2, SIPA1L1, SPCS3, MRPL28, SYCP2, CCNG2, MFSD1, ZP3, TIGD2, FAM114A2, CFAP53, PURB, SENP2,
LTAP1, R3HDM4, MFAP2, GATA3, SLC12A2, PBX1, NKAIN1, SIAH1, SP1, MBD4, BCDIN3D, HERC6, ERMARD, FAM13A, ACRBP, MAN1A2, OASL, FBXO4, DENND4A, ALMS1P1, SKP2, KMT5B, LONP2, AGL, FAM87B,
VANGL2, ARHGEF19, H4C16, ZNF791, FYN, CUX1, GPAT2, SLCO3A1, BDH1, FOXO4, CALCOCO1, SHROOM2, ZMYM5, LOC643387, FRAT1, USPL1, SPTY2D1, OSBPL7, EEF2K, THSD1P1, RAET1K, CADPS2, KEAP1, FAT2, CHN2,
KLHL2, ZRANB2-AS1, CBR4, SLC44A2, TNS1, CATSPERH, B4GALNT3, SPOCD1, PCDH1, MYNN, IQCH, GOLPH3, PAIP2, RIMOC1, CSF1R, CEP120, PRDX5, NR1D2, SLIT2, PHTF1, ACVR1C, CAPRIN1, CES2, PURA, TRIB2,
NKAPD1, HDHD2, PARN, DECR2, LEMD3, CCDC162P, RAB25, KLLN, PINK1, ZDHHC4, PRH1, PIGY, ISCU, UBAP1, MSMO1, BCL6B, SCYL2, KBTBD4, COPB2, PGAP6, TMBIM6, FAM86HP, NDUFAB1, IREB2, STARD7-AS1,
TPCN1, BCDIN3D-AS1, NDUFB5, JAK3, DCUN1D1, UFSP2, YBX2, LPCAT2, STAG3, IMPACT, TDRD3, TAF12, TSPAN18, ADIRF, ITIH4, STX5, PDE2A, KAZALD1, GUSB, MTHFR, ASNS, EMID1, PARP16, ZFP36L2, INO80B-WBP1,
OARD1, AKAP3, GANAB, NODAL, LNX1, ZNF710, GPALPP1, PRDM4, MED12, AGBL5, RCBTB1, YEATS4, CDK8, ACOT13, RFXAP, DNAJC19, CCNI2, CEP68, ETFBKMT, PRIMPOL, ANKRD37, ASPRV1, HHIPL2, THRAP3, BATF2,
ETFDH, P2RX4, SORL1, SECTM1, SNX13, MIR4700, RASL11A, RLF, VPS36, SYBU, GABPB1-IT1, PPARA, METTL14, GSTM2, MAN1A1, PLCXD1, LOC285074, LOC100127974, PROSER1, TRIM13, GSTZ1, PNRC2, PHF6, SEC22B, DCAF10,
SLC30A9, STIM2, FMO4, ASB7, CPSF3, RARS2, DCP2, PEX7, HMMR, RNA28S5, AMBRA1, HOXA-AS3, CELA2B, LOXL3, ITGAX, TMCO4, HEXA-AS1, PTGR3, TBC1D23, ERP29, ATP5F1D, TPCN2, MTRES1, SLC22A23, KLF12,
TMC6, PDS5B, MGAT4A, ZBED5, EXOC3L1, MTRF1, DENND6A, TBL1XR1, PTPN4, TENT5A, FBXO45, TLE3, PTGS1, ADIRF-AS1, CSNK1A1, XPO4, EIF4E3, ING2, ATP1A1, FOXO3, ATP1A1-AS1, KLHL27, NKAP, ZNF774, PDXDC1,
SUCLA2, DNAH3, ERLEC1, EMILIN1, SETDB2, DNASE1L1, TTC17, PLCB1, MICU2, BOC, PAPSS1, EPHB3, GLT8D2, TSPAN12, SLC29A3, RPA3, LIMK2, AKR7A2, NDUFB10, PNPT1, NIPBL, BACE2, RNF103, SLC4A5, PAN2,
IFNGR1, BRD8, CASP9, RAB1A, ARRDC4, METTL27, TTC19, ZNF490, DRC12, DTX4, NLK, SNHG29, GUSBP15, SCAF4, CDCP2, MCTS1, ATP5PO, ARF3, LPAR5, PDSS2, MAPRE3, GOLGB1, ZNF292, NRSN2, ALDH6A1,
NDUFA13, TMEM87A, ANKRD13A, SAMD9L, PMEL, SENP5, ALG5, ARHGAP45, OAF, BTG1, LOC730257, STEAP2, CHD4, ANKRD46, HMGB1, CTHRC1, RNF141, POMP, OSBPL11, MAP2K5, ALKBH3, PARS2, MATN1, TRIM69, TECTA,
PPCS, BBS1, MYCBP2, ATP6V1B1, ZNF280D, OTULIN, GCOM1, KDM3A, MALAT1, UBL7-DT, ACTR6, TFR2, CDKN1B, NEO1, PDCD7, PTPRE, DNAH6, PDCD10, ATXN7L2, NFE2, HDAC3, ARR3, PJA2, NYNRIN, EAPP,
NFATC4, TCEANC2, GNPTAB, FKBP10, ALG6, MED23, PGM1, ANKRD49, HERC3, SERPINH1, ALMS1, FNDC3A, ZNF862, FAM199X, TBC1D30, MIPEPP3, JMY, TMEM167B, ALDOC, MOB3C, BRCA2, ADGRV1, ZCCHC7, HCP5, RANBP17,
COBLL1, SUB1, ZNF740, PDE4DIP, TMEM167A, BSDC1, SLC12A2-DT, SOS1, RMP64, PPP1CB, GUF1, KBTBD6, INTS4, VPS39, TSSK4, MPHOSPH10, KCNJ5-AS1, SMIM19, IK, SH2D2A, CLASP1, STAT2, DPP8, LOC100130705, HCG11,
LOC284600, SCP2, KDM4B, CNOT10, PCBP1, MEIS1, TRAPPC13, TMEM129, ETAA1, PPP1R3D, LETMD1, BMAL1, NFATC2, CDH3, MORN3, ANKHD1, ANKH, KLHDC2, COX7A2, CCT6B, VPS51, DDIT4, ZSWIM5, PIGV, ABCA7,
BLOC1S1, SSPOP, SLC10A7, INTS6-AS1, CPEB3, CAMKK2, PGGT1B, IFT20, FBXL9P, WDR88, ELP4, RTF1, SLC4A8, STEAP1, ANKHD1-EIF4EBP3, EIF2AK3, XRN1, C1orf21, LIN7C
